Zbtb43 (zinc finger and BTB domain containing 43)
Mus musculus, RegNetwork

Targets (2):
- Gtf2e1 (general transcription factor II E, polypeptide 1 (alpha subunit))
- Pou5f1 (POU domain, class 5, transcription factor 1)
